Gene list: H3K27me3 CD34 Primary Cells
Species: Homo sapiens
Database: Enrichr library Epigenomics Roadmap HM ChIP-seq
Set type: genes marked by a histone modification in a cell type, from ChIP-seq
Resource: http://www.roadmapepigenomics.org/

Genes (1222):
A1CF, A4GALT, AADACL3, ABCA17P, ABCA3, ABCB4, ABCG4, ABHD12B, ACOT12, ACSL6, ACSS3, ACTL6B, ACVRL1, ADAMTS1, ADAMTS12, ADAMTS15, ADAMTS17, ADAMTS19, ADAMTS9, ADAMTSL1, ADAMTSL3, ADCY4, ADCY8, ADM2, ADORA2B,
ADRA1A, ADRA2A, ADRA2B, ADRB1, AFAP1, AFAP1L1, AGTR1, AGXT2, AHNAK2, AIFM3, AJAP1, AKR7A2, AKR7A3, AKR7L, ALPK3, ALX1, ALX3, AMIGO1, AMOTL2, AMPH, ANGPTL2, ANGPTL4, ANK1, ANKRD45, ANKRD55,
ANO2, ANO3, ANTXRL, ANXA3, AP1M2, APC2, APOB, APOE, ARHGAP6, ARHGEF26, ARHGEF37, ARK2C, ARSI, ARTN, AS3MT, ASAP1, ASCL2, ASCL4, ASNS, ASPDH, ASPG, ASTN2, ATP12A, ATP1B2, ATP6V1C2,
ATP8B1, AVPR1B, AZGP1, B3GAT2, BAIAP2L1, BAIAP3, BARHL1, BDKRB1, BEAN1, BEST2, BHLHA9, BHLHE23, BHLHE41, BIK, BMP5, BMP6, BMPER, BMPR1B, BNIP3, BOC, BORCS8-MEF2B, BSND, BTBD17, C1QL3, C1QTNF1,
C1QTNF2, C1QTNF5, C2CD4A, C5AR1, C7, CA12, CA7, CABYR, CACNA1E, CACNA1S, CACNG4, CADPS2, CALB2, CALCA, CALCR, CAMK2A, CAMK2B, CAP2, CARD10, CARTPT, CASP14, CASR, CAV1, CAV2, CBLN4,
CBR3, CBS, CCDC166, CCDC60, CCDC68, CCDC74A, CCDC74B, CCDC78, CCKAR, CCL24, CD1D, CD24, CD70, CD8B, CD8B2, CDA, CDC50B, CDCP1, CDH11, CDH12, CDH18, CDH6, CDH7, CDHR1, CDK5R2,
CDO1, CDS1, CDX4, CEACAM21, CECR2, CELF6, CELSR1, CEND1, CENPV, CERS3, CFAP144, CFAP144P1, CFAP184, CFD, CGB1, CGB2, CGB3, CGB5, CGB7, CGB8, CGN, CGNL1, CGREF1, CH25H, CHAD,
CHGA, CHGB, CHN1, CHRNA1, CHRNA3, CHRNB2, CHRNG, CHST3, CHST4, CILP2, CIMAP1B, CKB, CLDN1, CLDN18, CLDN25, CLDN5, CLEC2L, CLEC3A, CLIC3, CLIC6, CLSTN2, CLVS1, CLVS2, CMYA5, CNFN,
CNR1, CNRIP1, CNTN1, CNTN2, CNTN5, CNTNAP4, COBL, COL11A1, COL12A1, COL13A1, COL14A1, COL1A2, COL22A1, COL24A1, COL5A2, COL6A5, COL7A1, COL9A2, COL9A3, COLEC11, CORO2B, CORO6, COX6B2, COXFA4L2, CPLX3,
CPLX4, CPNE5, CPNE7, CPT1B, CPT1C, CPVL, CR1, CR1L, CR2, CRABP1, CRB3, CRCT1, CREB3L1, CRIP1, CRLF1, CRTAC1, CSDC2, CSPG4, CST6, CTNND2, CTSH, CWH43, CXCL1, CXCL2, CXCL3,
CXCL5, CXCL6, CYGB, CYP1A1, CYP1B1, CYP24A1, CYP2A13, CYP2A6, CYP2A7, CYP2S1, CYP39A1, CYP3A43, CYP3A5, CYP4F11, CYP4F12, CYP4F2, CYP4F22, CYP4F3, DAB1, DACH2, DCBLD1, DCLK1, DDAH1, DDC, DEFB1,
DEFB123, DEGS2, DGAT2, DGKG, DGKI, DGKZ, DHRS3, DIRAS1, DIRAS2, DKK1, DKK2, DKK3, DKKL1, DLC1, DLG3, DLK1, DLX6-AS1, DMBT1, DMRT1, DMRTA2, DNAH11, DNAH8, DNAH9, DNALI1, DNASE1L2,
DOC2A, DOCK6, DOCK9, DOK5, DPP4, DPP6, DPPA5, DPYS, DPYSL2, DPYSL3, DRD2, DRD3, DRD4, DSC3, DSP, DTX1, DUSP26, DUSP4, DYSF, EBF2, ECT2L, EDIL3, EDN3, EFHB, EFHC1,
EFS, EGFL6, EGFLAM, EGLN1, EGLN3, EIF4E3, ELAVL3, ELFN2, ELOVL4, EML2, EMP2, EMX2, ENTPD3, EPB41L3, EPCAM, EPHA5, EPHA6, EPHX4, EPN3, EPO, EPX, ERN2, ERRFI1, ESRP2, ESRRG,
EVC, EVC2, EXOC3L2, F13A1, FA2H, FAAH, FABP3, FADS6, FAM107A, FAM110B, FAM124A, FAM131B, FAM13C, FAM167A, FAM174B, FAM20C, FAM47E, FAM47E-STBD1, FAM78B, FAM81A, FBLL1, FBLN1, FBLN7, FBP1, FBXL7,
FBXO16, FBXO41, FBXO44, FCRLB, FERMT2, FGF10, FGF12, FGF20, FGF5, FIGN, FILIP1, FKBP10, FKBP1B, FLNC, FLT1, FLT4, FN1, FNDC4, FOXD4, FOXD4L1, FOXD4L3, FOXD4L4, FOXD4L5, FOXD4L6, FOXI3,
FOXN4, FOXP2, FOXQ1, FOXR1, FRAS1, FRG2, FRG2B, FRG2C, FRMD3, FRMD4A, FRZB, FSTL3, FSTL5, FUT9, FXYD6, FXYD6P3, FXYD7, FZD9, GABRA2, GABRA5, GABRE, GABRG1, GABRG2, GADD45G, GAL,
GAL3ST1, GAL3ST4, GALNTL6, GALP, GALR1, GCKR, GCOM1, GDF7, GFPT2, GFRA2, GFRA3, GIPC2, GJB2, GJC1, GJD2, GLDN, GLP1R, GLP2R, GLRA3, GLT1D1, GLTPD2, GLUD1, GLUD2, GLYCAM1, GMNC,
GNA14, GNG13, GNMT, GOLGA7B, GP5, GPC4, GPHB5, GPM6A, GPR101, GPR149, GPR25, GPR26, GPR62, GPR63, GPRC5A, GPT2, GREB1L, GRHL2, GRIA3, GRIA4, GRID2, GRIK1, GRIK2, GRIN2D, GRIN3A,
GRIN3B, GRM6, GRM7, GRM8, GUCY1A2, GXYLT2, HAGHL, HAP1, HAPLN1, HAPLN3, HAS3, HBEGF, HCRTR2, HDAC9, HEPACAM, HES5, HEY2, HIC1, HIF3A, HMCN1, HMGCLL1, HOMER3, HOTAIRM1, HOXA1, HOXB13,
HOXC10, HPSE, HR, HS3ST1, HS6ST3, HTR1D, HTR2C, HTR4, HTRA4, HUNK, IAPP, IGFBPL1, IGSF3, IL17C, IL17RB, IL1RAPL1, INCA1, INHBB, INSM1, IQCJ, IQCJ-SCHIP1, IQSEC1, IRF4, IRS4, IRX2,
ISM2, ITGA1, ITGA2, ITGA3, ITGA8, ITGB5, IZUMO2, KALRN, KCNA4, KCNAB1, KCNB2, KCND2, KCNE4, KCNF1, KCNG2, KCNH4, KCNH7, KCNH8, KCNJ3, KCNJ5, KCNK5, KCNMA1, KCNMB2, KCNQ5, KCTD14,
KDR, KIAA1614, KIF17, KIF1C, KIF21A, KIF4A, KIF4B, KIRREL2, KITLG, KL, KLC2, KLF9, KLHDC7B, KLHL1, KLHL35, KLHL4, KLK10, KLK12, KLK13, KLK6, KLRG2, KRT32, KRT77, KRT81, KRTAP10-1,
KRTAP10-10, KRTAP10-11, KRTAP10-12, KRTAP10-2, KRTAP10-3, KRTAP10-4, KRTAP10-5, KRTAP10-6, KRTAP10-8, KRTAP10-9, KRTAP12-2, KRTAP12-3, KRTAP13-1, KRTAP13-2, KRTAP13-4, KRTAP19-3, KRTAP2-1, KRTAP2-2, KRTAP2-3, KRTAP2-4, KRTAP4-11, KRTAP5-10, KRTAP5-2, KRTAP5-7, KRTAP9-2,
KRTAP9-3, KRTAP9-4, KRTAP9-6, KRTAP9-7, KRTAP9-8, KRTAP9-9, KY, L1TD1, LAMA2, LAMA3, LAMA5, LCE1B, LCE1C, LCE1E, LCE1F, LCE3A, LCE3B, LCE3C, LCE3D, LCE3E, LEF1, LELP1, LEP, LGALS3, LGI3,
LGMN, LGR6, LHB, LHFPL4, LHX6, LIF, LIFR, LINGO3, LIPG, LMNA, LMOD1, LONRF2, LOX, LOXL2, LPAR3, LRFN3, LRIG3, LRP1, LRRC3B, LRRC52, LRRC56, LRRFIP1, LRRK1, LSAMP, LTF,
LUZP2, LY6H, LYPD3, LYZL4, LZTS1, MAB21L1, MACF1, MAOB, MAP2K4, MAP7D2, MAPK13, MATK, MBD3L1, MCAM, MEF2B, MEFV, MEG3, MEGF10, MEGF11, MEIS2, MESP2, MET, MFRP, MFSD2A, MIAT,
MICOS10-NBL1, MIR124-3, MIR128-2, MIR147B, MIR153-2, MIR193A, MIR193B, MIR218-2, MIR34B, MIR34C, MIR483, MMP1, MMP10, MMP2, MMP23B, MMP24, MOCOS, MOCS1, MOGAT1, MOXD1, MRGPRX2, MRGPRX3, MRGPRX4, MSC, MT1X,
MT2A, MT3, MTMR7, MTNR1A, MUC17, MYBPC2, MYH11, MYL2, MYL4, MYO10, MYO16, MYO1E, MYO6, MYOCD, MYOF, MYOM2, MYRIP, MYT1, MYZAP, NAP1L2, NAV1, NAV2, NBL1, NCAN, NCKAP5,
NCS1, NDFIP2, NDRG4, NEFH, NEIL1, NELL2, NETO2, NEUROG3, NFATC4, NFIX, NGB, NID2, NIPAL1, NIPAL4, NKAIN3, NKX1-2, NKX6-1, NLRP14, NMBR, NMUR1, NNMT, NOL3, NOL4, NOS1, NOTCH3,
NOTUM, NOVA1, NPB, NPFFR2, NPL, NPNT, NPR1, NPW, NPY2R, NRIP2, NRN1, NRXN3, NTN3, NTN4, NXPH2, OCA2, OLFM3, OLFML2A, OLFML2B, OLIG2, OPALIN, OPCML, OPN4, OPRK1, OR1D2,
OR1D4, OR1D5, OR1I1, OR2W1, OR4F6, OR4K2, OR4M1, OR4M2, OR4M2B, OR51Q1, OR52B2, OR52L1, OR52L2P, OR52M1, OR56A5, OR5AU1, OR5P3, OR6C3, OR6C6, OR6C74, OR7E24, OR9Q1, OSBPL6, OSMR, OTOP1,
OTOP2, OTOR, OVOL2, P2RX2, P2RY2, P2RY6, P4HA3, PABPC1, PABPC3, PABPC5, PAH, PAK3, PALM3, PAPOLB, PAQR9, PARD6G, PAX1, PCDH20, PCDHA10, PCDHA13, PCDHAC1, PCDHAC2, PCDHB1, PCDHGC4, PCOLCE2,
PCP4L1, PCSK1, PCSK6, PDE1C, PDE5A, PDK4, PDLIM4, PDZRN4, PELO, PENK, PF4, PF4V1, PFN3, PGAM2, PGF, PGLYRP4, PGM5, PGR, PI4K2A, PID1, PIEZO2, PITPNM3, PKHD1L1, PLA2G2E, PLA2G7,
PLAC9, PLCXD3, PLD5, PLEK2, PLEKHA7, PLEKHB1, PLEKHG3, PLEKHG6, PLIN5, PLK5, PNMA2, PNMA3, PNMT, PODN, POLR2M, PON3, POPDC1, POPDC3, POU3F2, PPL, PPP1R14C, PPP1R1A, PPP1R42, PRDM5, PRDM6,
PRICKLE1, PRIMA1, PRKAA2, PRLH, PRODH, PROK1, PROK2, PRR18, PRR23A, PRR23B, PRR23C, PRRT2, PRSS1, PRSS12, PRSS2, PRSS3, PRSS3P2, PSD, PTGER3, PTGFR, PTGIS, PTGR1, PTH2R, PTHLH, PTN,
PTPN14, PTPN18, PTPN3, PTPRF, PTPRR, PTPRT, PTPRZ1, PVT1, PYGO1, RAB37, RAB3IL1, RAB6B, RAMP1, RAMP2, RAMP3, RAP1GAP, RAPH1, RARB, RARRES1, RARRES2, RASEF, RASGRF2, RASL11B, RASL12, RASSF10,
RASSF5, RBFOX1, RBM24, RBP1, RBP4, RBP7, RBPMS2, RDH13, RET, RFX6, RGL3, RGMA, RGS22, RGS7, RGS7BP, RGS8, RHBDL1, RHOBTB1, RHPN2, RHPN2P1, RIMKLA, RIMS1, RIN1, RIPK4, RNF157,
RNF186, RNF207, RNF39, ROR2, RPRML, RSPO4, RTKN, RTN4RL2, RYR3, S100A10, SACK1B, SACS, SALL1, SALL2, SALL4, SAMD11, SAMD14, SAXO4, SCG5, SCIN, SCN4B, SCN5A, SCNN1B, SCP2, SCUBE1,
SCUBE2, SDC1, SDR16C5, SEC14L2, SEC31B, SEMA3B, SEMA3E, SEMA5A, SEMA6A, SEMA6D, SEMG1, SEMG2, SERHL, SERHL2, SERPINA6, SEZ6L2, SFRP4, SFRP5, SGCZ, SGPP2, SGSM1, SH3BGRL2, SH3GL3, SH3RF3, SHC4,
SHE, SHISA2, SIAH3, SIX1, SIX2, SLC12A8, SLC13A4, SLC16A2, SLC16A9, SLC19A3, SLC1A2, SLC22A17, SLC22A23, SLC22A7, SLC24A4, SLC25A21, SLC25A27, SLC25A4, SLC25A48, SLC29A4, SLC2A14, SLC2A3, SLC30A3, SLC34A2, SLC35F3,
SLC35F4, SLC36A3, SLC37A2, SLC4A4, SLC5A4, SLC5A8, SLC6A12, SLC6A13, SLC6A15, SLC6A20, SLC6A3, SLC6A7, SLC6A9, SLC7A10, SLC7A4, SLC9A2, SLC9A5, SLCO2A1, SLIT1, SMTNL2, SNX16, SNX22, SNX25, SORCS3, SOX13,
SOX17, SOX9, SP7, SPACA1, SPAG6, SPEG, SPHK1, SPRR1A, SPRR2A, SPRR2B, SPRR2D, SPRR2E, SPRR2F, SPRR2G, SPRY4, SPTBN4, SRD5A2, SRMS, SRPRB, SRPX, SRPX2, SRY, SSTR4, ST6GALNAC1, ST6GALNAC2,
ST6GALNAC5, ST8SIA1, STAC2, STARD8, STC1, STEAP4, STK32A, STXBP5L, STXBP6, SULT4A1, SUSD5, SV2C, SVOP, SYBU, SYCP1, SYDE2, SYN1, SYNC, SYNDIG1, SYNDIG1L, SYNGR3, SYNPO2, SYT1, SYT13, SYT14,
SYT15, SYT15B, SYT4, TAC1, TACR1, TADA2B, TBC1D9, TBL1X, TBL1Y, TCEAL3, TCEAL5, TCF15, TCF7L1, TCL1A, TDRD5, TEAD2, TEKT2, TEX15, TF, TFAP2C, TFAP2E, TFCP2L1, TGFBI, THBD, THBS1,
THBS2, THPO, THSD1, TLL1, TLL2, TLR2, TMC5, TMCC3, TMEFF2, TMEM108, TMEM132C, TMEM132D, TMEM158, TMEM163, TMEM196, TMEM200C, TMEM207, TMEM229A, TMEM235, TMEM26, TMEM45B, TMEM51, TMEM63C, TMEM98, TMIE,
TMSB15A, TNC, TNFRSF11B, TNFRSF13C, TNFRSF8, TNFSF9, TNK1, TNNI3, TOX3, TPM1, TPPP, TRH, TRNP1, TRPA1, TRPC6, TRPC7, TRPM3, TRPM4, TRPV4, TSLP, TSPAN8, TSPEAR, TTC39A, TTLL11, TTYH1,
TUB, TUBB6, TULP1, UBL4B, UBXN10, UGT1A1, UGT3A1, UGT3A2, UNC5B, UNC5C, UNC5D, UNC80, UNC93A, UNCX, UPB1, UPK3A, VASH1, VASH2, VDR, VSTM4, VSTM5, VWA3B, WFDC11, WFDC12, WFDC13,
WIPF3, WNT3, WNT9A, WSCD2, WT1, WT1-AS, WWC2, XDH, YIPF7, ZBTB8B, ZFHX4, ZFP37, ZFP42, ZFYVE28, ZFYVE9, ZMYND15, ZNF121, ZNF365, ZNF454, ZNF483, ZNF703, ZSCAN18
